Narcolepsy
Homo sapiens, Enrichr library PhenGenI Association 2021

Set type: genes mapped to variants associated with a trait
Resource: https://www.ncbi.nlm.nih.gov/gap/phegeni

Genes (25):
TEAD4, CPT1B, MTCO3P1, HLA-DQB1, CHKB-CPT1B, H1-4, IL10RB, PPAN, SNORD105, HLA-DRB1, IFNAR1, RPL13AP24, RNA5SP471, PREX1, PPAN-P2RY11, CCR1, MIX23P2, HLA-DQA1, UBXN2B, LINC01533, A1CF, CHKB, HLA-DQA2, H2AC6, ZNF365
